Organism: Arabidopsis thaliana
Source: Gene Ontology annotations
Aspect: molecular function
Evidence codes: IBA biological aspect of ancestor; IDA direct assay; IEA electronic annotation

Genes annotated directly (4):
- AT5G26600 (Pyridoxal phosphate (PLP)-dependent transferases superfamily protein): enables, IBA
- MGL (methionine gamma-lyase): enables, IBA
- SUR1 (Tyrosine transaminase family protein): enables, IDA PMID:14871316
- CBL (cystathionine beta-lyase): enables, IBA

Genes annotated directly: enables, IEA (6):
AT1G34040, AT1G34060, AT5G16940, TAA1, TAR1, TAR2

Further genes annotated to more specific terms (25):
ABA3 ACS11 ACS2 ACS4 ACS5 ACS6 ACS7 ACS8 ACS9 AT1G08110 AT1G65820 AT1G67280 AT3G26115 CORI3 CPNIFS CYSC1 CYSD1 CYSD2 D-CDES DES1 DJ1D DJ1F GLX1 LCD YLS5

GO term: carbon-sulfur lyase activity
Catalysis of the elimination of hydrogen sulfide or substituted H2S.
Identifier: GO:0016846
Synonyms: carbon-sulphur lyase activity
Parent terms: is a lyase activity
Child terms with annotated genes: cystathionine gamma-lyase activity (1); lactoylglutathione lyase activity (6); leukotriene-C4 synthase activity (1); selenocysteine lyase activity (2); 1-aminocyclopropane-1-carboxylate synthase activity (8); methionine gamma-lyase activity (1); D-cysteine desulfhydrase activity (2); L-cystine L-cysteine-lyase (deaminating) activity (1); cysteine-S-conjugate beta-lyase activity (2); L-3-cyanoalanine synthase activity (3); S-alkylthiohydroximate lyase activity (1); L-cysteine desulfhydrase activity (3)
